Organism: Saccharomyces cerevisiae S288C
Source: Saccharomyces Genome Database phenotype annotations

Genes whose perturbation gives this phenotype (1):
- CIS3 (Cis3p): null, classical genetics PMID:18278564

Phenotype: resistance to chemicals: increased (cystamine)
Parent terms: is a resistance to chemicals: increased
